# regulation of T cell mediated cytotoxicity

Organism: Mus musculus
Source: miEAA, miRPathDB GO Biological process mature

microRNAs (19):
mmu-miR-3475-3p, mmu-miR-291b-5p, mmu-miR-1968-5p, mmu-miR-5133, mmu-miR-3058-5p, mmu-miR-335-5p, mmu-miR-328-3p, mmu-miR-486a-5p, mmu-miR-673-3p, mmu-miR-1224-5p, mmu-miR-378a-3p, mmu-miR-486b-5p, mmu-miR-493-3p, mmu-miR-1960, mmu-miR-3077-3p, mmu-miR-409-3p, mmu-miR-3074-1-3p, mmu-miR-291a-5p, mmu-miR-331-3p
